Organism: Drosophila melanogaster
Source: FlyEnrichr library GO Biological Process GeneRIF
Set type: genes linked to the term through PubMed papers that mention both

Genes (15):
hh, shg, ci, E2f1, eff, Atf3, wg, dpp, ey, hb, fra, mol, mir-7, Stat92E, Nurf-38

Gene set: imaginal disc morphogenesis (GO:0007560)
